Relations of Homo sapiens TBATA in curated interaction databases, through Pathway Commons

TBATA interacts with PIH1D2 (IntAct/BioGRID) [PMID 32296183].